TBC1D8 (Homo sapiens): relations recorded in MSigDB transcription factor motif sets

TBC1D8 has its expression controlled by ELF1; LEF1; SPI1; TCF3; TP53.